Organism: Homo sapiens
Source: Enrichr library Virus-Host PPI P-HIPSTer 2020
Set type: human proteins that interact, or are predicted to interact, with a virus or viral protein
Resource: http://phipster.org/

Genes (67):
ADRB2, AHCY, APP, ASPRV1, ATM, BAG3, BRCA1, CDK2, CSNK2A1, CTNNB1, CUL1, CUL3, EGFR, ELAVL1, EP300, EPRS1, ERVK-10, ERVK-18, ERVK-19, ERVK-21, ERVK-24, ERVK-25, ERVK-6, ERVK-7, ERVK-8,
ERVK-9, ESR1, FN1, GRB2, GSK3B, HDAC1, HERV-K104, HERVK_113, HSP90AB1, HSPA8, ILK, MMS19, MSN, NPM1, PAICS, PFAS, PLS3, PSMD1, PSMD4, RAD23B, SFN, SMAD3, SQSTM1, SRC, STAT1,
STAT3, STMN4, SUMO1, SUMO2, TARS1, TERF1, TERF2, TRIB3, TSG101, VCAM1, VCP, YWHAB, YWHAE, YWHAG, YWHAH, YWHAQ, YWHAZ

Gene list: Human T-cell leukemia virus type I Pr gag-pro (gene: gag-pro)
